Organism: Homo sapiens
Source: singleCellBase
Tissue: Nose

Markers, PMID 32371071 (1):
- OXGR1 (oxoglutarate receptor 1)

Markers, PMID 32371071 (1):
KRT5

Markers, PMID 32371071 (1):
KRT8

Markers, PMID 32371071 (1):
LTF

Markers, PMID 32371071 (1):
FOXJ1

Cell type: Epithelial cells, Nose
Subtypes: Glandular epithelial cells; Basal epithelial cells; Apical epithelial cells; Ciliated epithelial cells
Papers: Activation of the 15-lipoxygenase pathway in aspirin-exacerbated respiratory disease
